# SALL2 (spalt like transcription factor 2)

Organism: Homo sapiens
Source: ChEA3 tissue library, urinary
Content: genes co-expressed with the factor in samples of this tissue

Co-expressed genes (300):
PHC1, SEPHS1, TRIM71, SLC7A3, CACNG7, FAM131B, NKAIN1, USP44, VRTN, HCN4, GUCA1A, CPNE9, DNMT3B, POU5F1, NANOGP8, ZSCAN10, RND2, GYG2, AASS, CNMD, ADD2, DPPA5, HNRNPA1, RP11-277E18.2, IGSF1,
UCMA, CRABP1, HSP90AB1, NLGN4X, CRYGEP, L1TD1, CCDC63, CRIPTO, GABRA5, CYP2A13, CAMKV, HAPLN4, SOX2, ANOS1, TERF1, SYNDIG1L, GRPR, LIN28A, GLT1D1, C19orf84, FGFBP3, RP11-359E7.3, C1orf94, HES3, SEPTIN3,
POLR3G, LRRN1, SINHCAF, RP11-640N20.6, DPPA4, OPTC, PDZD4, C13orf42, BNIP3P9, NR6A1, CENPVL1, RP11-141O19.1, NAP1L3, TUNAR, CFAP95, PSIP1, CRYBA4, UNC5D, VASH2, RP5-1155K23.4, CTPS2, PMEL, ZFP42, TMEM151B, GET1P1,
FOXA3, RIT2, INPP5F, GRID2, GH2, PLA2G3, GPR176, ZDHHC22, RPL39L, LHFPL1, CCKBR, GABRB3, MTA3, RCOR2, MSANTD3-TMEFF1, TMEM132B, JPH4, GPM6B, GPC4, FEZF1, CTD-2537I9.19, AP1S2, MSH2, OTX2, PTPRZ1,
NELL2, LRAT, CACNG5, FOXH1, OLFM2, CENPH, TUBB2B, RMI2, RP11-114H24.2, SYT6, LRRK1, CTD-2561J22.3, NLN, TAFA4, STK26, NUDT10, RP11-554D14.2, MSX2P1, VN1R46P, TMEM121B, C5orf47, CCNB1IP1, ARHGAP19, PCYT1B, IGF2BP3,
SLC27A6, CHGA, HLA-DPA3, PABPC1L2B, CDCA7L, RIMS3, GPR19, ZC4H2, SMARCD1, SLC2A3, APELA, PPM1J, CIB2, ZCCHC3, RP11-350D17.3, PROKR1, SLC16A1, GPR139, CCNG1, ARID3B, FZD7, SELENOV, COPG2, OR52A1, SET,
MEGF10, PDYN, ZIC2, CACNA2D2, CUZD1, PPP1CC, BUB1B, BOD1, CHRNA9, GARIN1B, KIF5A, EIF4E1B, RBPMS2, KRTAP13-4, TMEM132D, VANGL2, AKAP14, CA11, RAB39B, SIRT1, PHC1P1, HMG20A, UGP2, GLS2, ZIC3,
LRIG1, RP11-486M3.3, CYP26A1, NASP, NUDT11, UNG, RP11-547M24.1, CATSPER4, HSDL1, RP11-168P6.2, DPPA2, PTPN5, RP11-320A16.1, GFY, WSCD1, CNTNAP2, AKIRIN1, IGLON5, CCNJ, ZMYM3, PBX2, ZMAT4, TESMIN, FKBP1B, HEPH,
DAZL, ZNF649, ATP1A2, CECR2, MSH6, M1AP, HNRNPC, CRYBB1, EQTN, KAT14, ECEL1P2, CCDC92B, ZIK1, KLHL23, SOX3, PKIB, KDM1A, USP28, CEBPZ, SALL4, PAK1, NKX1-2, WDHD1, DEPDC1B, ACTN3,
ETV1, TMSB15A, CRYGB, CALN1, LTA4H, PAICSP7, CYP2S1, HTR1A, ZBTB39, RP11-478C6.5, IGSF21, HTR3A, SLC39A10, RIMS4, AC072052.7, HSPE1-MOB4, OR7E5P, HAUS4, HHLA1, CBX1, ZNF589, EIF2AK4, PLAAT5, RCC2, DPPA3,
NUDT21, TUBB, VAT1L, ECEL1P1, NUP54, PAICS, SNCB, PRDM14, ZBTB12, TDRP, ACAT2, NAP1L1, ORC3, CHST10, PIMREG, TSLIG3B, CCNB2, EIF3L, NPIPB6, TSGA10IP, CBX2, OR52N2, RP11-240B13.2, RNASEH1P1, DLGAP5,
TEX13B, FAM169A, IGDCC3, NIPSNAP1, AGPAT5, PPIAP14, BEND4, NPIPA2, HAUS1, LRRC37A12P, PNMA8A, MAD2L2, RAB3C, ZSCAN21, RPS3A, APEX1, COL26A1, GTF2E1, IGFBPL1, CCDC172, NAP1L2, ART5, MAGEB17, CDO1, VRK1
